LIM domain binding (GO:0030274)
Mus musculus, miEAA, GO Annotations indirect mature

microRNAs (7):
- mmu-miR-124-3p
- mmu-miR-150-5p
- mmu-miR-190a-5p
- mmu-miR-24-3p
- mmu-miR-26a-5p
- mmu-miR-324-3p
- mmu-miR-758-3p
